# Highly expressed in Plasma cell

Organism: Mus musculus
Source: miEAA, Cellular miRNAome Highly expressed mature

microRNAs (9):
- mmu-let-7c-5p
- mmu-let-7f-5p
- mmu-let-7g-5p
- mmu-let-7i-5p
- mmu-miR-10a-5p
- mmu-miR-10b-5p
- mmu-miR-146a-5p
- mmu-miR-148a-3p
- mmu-miR-26a-5p
